GO term: nuclear thyroid hormone receptor binding
Species: Rattus norvegicus
Database: Gene Ontology annotations
Description: Binding to a nuclear thyroid hormone receptor.
Identifier: GO:0046966
Parent terms: is a nuclear receptor binding
Aspect: molecular function
Evidence codes: IDA direct assay; IEA electronic annotation; IPI physical interaction; ISO sequence orthology; ISS sequence or structural similarity

Genes annotated directly (10):
- Rxrb (retinoid X receptor beta): enables, IDA PMID:1662118
- Ncoa6 (nuclear receptor coactivator 6): enables, IPI with RGD:734423, RGD:736295 PMID:10866662; ISS; ISO
- Nr0b2 (nuclear receptor subfamily 0, group B, member 2): enables, IPI with Thrb PMID:9003453
- Nup62 (nucleoporin 62): enables, ISS
- Ncoa2 (nuclear receptor coactivator 2): enables, IPI with RGD:736295 PMID:9742117
- Psmc3ip (PSMC3 interacting protein): enables, IDA PMID:11739747
- Rxra (retinoid X receptor alpha): enables, IPI with RGD:736295 PMID:10037764
- Hr (HR, lysine demethylase and nuclear receptor corepressor): enables, IDA PMID:11641275
- Fus (Fus RNA binding protein): enables, IDA PMID:9440806
- Med1 (mediator complex subunit 1): enables, IDA PMID:10037764; IEA; ISO

Genes annotated directly: enables, ISO (13):
- Arid5a (AT-rich interaction domain 5A)
- Gtf2h1 (general transcription factor IIH subunit 1)
- Med13 (mediator complex subunit 13)
- Med16 (mediator complex subunit 16)
- Med24 (mediator complex subunit 24)
- Med4 (mediator complex subunit 4)
- Ncor1 (nuclear receptor co-repressor 1)
- Nsd1 (nuclear receptor binding SET domain protein 1)
- Prmt2 (protein arginine methyltransferase 2)
- Tacc1 (transforming, acidic coiled-coil containing protein 1)
- Taf11 (TATA-box binding protein associated factor 11)
- Thrap3 (thyroid hormone receptor associated protein 3)
- Trip12 (thyroid hormone receptor interactor 12)

Genes annotated directly: enables, IEA; ISO (6):
Taf7, Med12, Brd8, Med17, Gtf2b, Med30
